Organism: Caenorhabditis elegans
Source: Alliance of Genome Resources disease annotations
Evidence codes: IEA electronic annotation

Associated genes (1):
- frm-4 (FERM domain-containing protein): implicated via orthology, IEA based on FRMD5 (Hsa), Frmd5 (Dme)

Disease: neurodevelopmental disorder with eye movement abnormalities and ataxia
An autosomal dominant intellectual developmental disorder that is characterized by global developmental delay apparent from infancy and that has material basis in heterozygous mutation in the FRMD5 gene on chromosome 15q15. Affected individuals show delayed walking with an unsteady gait, variably impaired intellectual development, learning disabilities, and speech difficulties.
Identifier: DOID:0081275
Synonyms: FRMD5-related condition; NEDEMA
Parent terms: is a autosomal dominant intellectual developmental disorder; is a Ataxia; is a Eye Abnormalities
